Glucose transport
Homo sapiens, Harmonizome dataset Reactome Pathways 2014

The directed movement of the hexose monosaccharide glucose into, out of or within a cell, or between cells, by means of some agent such as a transporter or pore. (Gene Ontology, GO_0015758)

Link: http://www.reactome.org/PathwayBrowser/#/R-HSA-70153
Set type: pathway

Genes (40):
AAAS, G6PC1, G6PC2, G6PC3, GCK, GCKR, HK1, HK2, HK3, NUP107, NUP133, NUP153, NUP155, NUP160, NUP188, NUP205, NUP210, NUP214, NUP35, NUP37, NUP42, NUP43, NUP50, NUP54, NUP58,
NUP62, NUP85, NUP88, NUP93, NUP98, POM121, RAE1, RANBP2, SEH1L, SLC2A1, SLC2A2, SLC2A3, SLC2A4, SLC37A4, TPR
